Organism: Danio rerio
Source: Gene Ontology annotations
Aspect: molecular function
Evidence codes: IBA biological aspect of ancestor; IDA direct assay; IEA electronic annotation; ISS sequence or structural similarity

Genes annotated directly (5):
- asb11 (ankyrin repeat and SOCS box containing 11): enables, IDA PMID:18776899
- dcaf12 (DDB1 and CUL4 associated factor 12): enables, ISS
- dcaf13 (ddb1 and cul4 associated factor 13): enables, ISS; IEA
- pef1 (penta-EF-hand domain containing 1): enables, ISS
- spsb4a (splA/ryanodine receptor domain and SOCS box containing 4a): enables, IBA; IEA

Genes annotated directly: enables, IBA (41):
crbn, enc1, fbxl3l, fbxl8, fbxo10, fbxo22, fbxo38, fbxo45, fbxo48, fbxo9, fbxw11b, ivns1abpa, ivns1abpb, kbtbd12, kbtbd8, keap1a, keap1b, klhl10a, klhl12, klhl17, klhl2, klhl20, klhl21, klhl24a, klhl26,
klhl29, klhl35, klhl36, klhl38a, klhl38b, klhl40a, klhl40b, klhl41a, klhl41b, klhl5, klhl6, rab40b, si:ch211-256e16.3, si:dkey-229b18.3, si:dkey-23n7.10, si:rp71-68n21.9

Genes annotated directly: enables, ISS; IBA (6):
- ambra1a (autophagy and beclin 1 regulator 1a)
- fem1c (fem-1 homolog c)
- fem1a (fem-1 homolog a)
- klhl3 (kelch like family member 3)
- klhl15 (kelch like family member 15)
- ambra1b (autophagy and beclin 1 regulator 1b)

GO term: ubiquitin-like ligase-substrate adaptor activity
The binding activity of a molecule that brings together a ubiquitin-like ligase (including ubiquitin ligase and UFM1 ligase) and its substrate. Usually mediated by F-box BTB/POZ domain proteins.
Identifier: GO:1990756
Synonyms: protein binding, bridging involved in substrate recognition for ubiquitination; ubiquitin ligase substrate adaptor
Parent terms: is a enzyme-substrate adaptor activity
